membrane
Candidozyma auris, Gene Ontology annotations

A lipid bilayer along with all the proteins and protein complexes embedded in it and attached to it.

Identifier: GO:0016020
Parent terms: is a cellular anatomical structure
Child terms with annotated genes: prospore membrane (14); plasma membrane (41); clathrin-coated pit (4); outer membrane (14); extrinsic component of membrane (4); organelle membrane (130); ascus membrane (1); nuclear outer membrane-endoplasmic reticulum membrane network (40); coated membrane (43); prospore membrane leading edge (1); side of membrane (4); plasma membrane region (14); membrane protein complex (107); membrane microdomain (3)
Aspect: cellular component
Evidence codes: IEA electronic annotation; IMP mutant phenotype

Genes annotated directly (2):
- CDR1 (ATP-binding cassette multidrug transporter): located in, IMP PMID:36836283
- MDR1 (Mdr1p): located in, IMP PMID:36836283

Genes annotated directly: located in, IEA (565):
CJI97_002260, B9J08_004539, B9J08_000511, B9J08_003529, B9J08_003123, CJI97_001946, B9J08_001757, B9J08_000501, B9J08_001362, B9J08_002242, B9J08_003710, CJI97_002231, B9J08_002199, B9J08_005484, B9J08_002564, B9J08_004183, B9J08_005083, ERG4, CJI97_001556, CJI97_003767, B9J08_002659, CJI97_000288, CJI97_003288, CJI97_000479, B9J08_000787,
B9J08_001672, B9J08_004046, B9J08_005568, CJI97_005128, CJI97_001816, B9J08_002879, B9J08_003341, B9J08_002456, B9J08_003850, B9J08_003213, B9J08_001088, CJI97_000172, CJI97_004150, B9J08_003703, B9J08_000982, B9J08_005553, B9J08_004593, B9J08_005348, B9J08_003657, B9J08_000756, B9J08_005405, CJI97_000347, B9J08_005289, CJI97_001580, CJI97_002568,
CJI97_004693, CJI97_001481, B9J08_003942, B9J08_002450, B9J08_003643, CJI97_000966, CJI97_003191, CJI97_001996, CJI97_001339, B9J08_001863, CJI97_002334, CJI97_001631, B9J08_001673, B9J08_004430, B9J08_004437, B9J08_001036, CCH1, CJI97_001793, CJI97_001823, B9J08_002186, CJI97_004760, B9J08_003360, B9J08_001352, B9J08_005564, B9J08_004878,
B9J08_002237, B9J08_002087, CJI97_002265, B9J08_000848, B9J08_002146, CJI97_004655, CJI97_004037, B9J08_000804, B9J08_004012, B9J08_002836, MAL31, B9J08_000853, B9J08_002855, CJI97_000956, B9J08_001091, B9J08_005526, B9J08_005514, B9J08_003469, B9J08_002402, B9J08_003228, B9J08_003871, CJI97_000534, CJI97_005344, B9J08_005505, B9J08_004473,
B9J08_003540, CJI97_003436, CJI97_000087, CJI97_000436, B9J08_005360, B9J08_004118, CJI97_003520, B9J08_002239, B9J08_002798, CJI97_001281, B9J08_001526, B9J08_002067, B9J08_003977, B9J08_002187, CJI97_003476, CJI97_001995, CJI97_005044, B9J08_005154, B9J08_000150, CJI97_004004, B9J08_000032, CJI97_002436, CJI97_003088, B9J08_003928, CJI97_005306,
B9J08_000003, CJI97_002335, B9J08_003674, B9J08_001788, B9J08_003026, B9J08_002823, CJI97_005603, CJI97_002158, CJI97_002398, CJI97_001987, B9J08_000148, CJI97_001094, B9J08_003119, B9J08_000938, B9J08_000435, CJI97_001421, B9J08_001254, CJI97_000153, B9J08_000287, B9J08_000494, CJI97_002935, B9J08_003612, B9J08_002815, CJI97_003643, B9J08_002105,
CJI97_004951, B9J08_002954, CJI97_001056, CJI97_004500, B9J08_005309, B9J08_000482, B9J08_001908, CJI97_003097, B9J08_003570, B9J08_004706, B9J08_005372, B9J08_001267, B9J08_004797, B9J08_000831, CJI97_003958, CJI97_002975, CJI97_004063, B9J08_001185, CJI97_001782, B9J08_003959, B9J08_000347, CJI97_000659, B9J08_001737, B9J08_001527, CJI97_000321,
CJI97_003027, CJI97_000054, CJI97_005288, B9J08_000321, CJI97_005443, B9J08_000759, RAS1, CJI97_003112, B9J08_002481, B9J08_002706, CJI97_005550, CJI97_002135, B9J08_005026, CJI97_003195, B9J08_002401, B9J08_001984, B9J08_001016, CJI97_000757, B9J08_001228, CJI97_000270, B9J08_001017, CJI97_001036, B9J08_003527, CJI97_000167, B9J08_004050,
B9J08_003490, B9J08_003642, CJI97_004516, B9J08_001899, CJI97_000174, CJI97_003765, CJI97_002699, B9J08_000591, B9J08_004141, CJI97_002626, CJI97_004928, B9J08_000963, B9J08_001530, CJI97_000983, B9J08_001577, B9J08_004206, B9J08_003776, CJI97_000946, B9J08_001959, CJI97_003040, CJI97_003808, CDR4, CJI97_000494, B9J08_004793, B9J08_004204,
B9J08_004157, B9J08_002725, CJI97_004913, CJI97_004555, CJI97_001560, CJI97_002296, B9J08_002789, CJI97_002418, B9J08_002831, CJI97_002008, CJI97_001006, CJI97_005039, B9J08_001834, B9J08_002088, CJI97_004462, CJI97_001020, B9J08_002412, B9J08_002715, B9J08_005395, CJI97_002683, B9J08_001397, CJI97_003696, B9J08_003623, B9J08_005491, CJI97_004978,
CJI97_001026, B9J08_002742, CJI97_000039, B9J08_002666, B9J08_001102, B9J08_002965, CJI97_002713, B9J08_001407, B9J08_002660, CJI97_005397, B9J08_004501, B9J08_003690, B9J08_000208, CJI97_000502, B9J08_004019, CJI97_000584, B9J08_001464, CJI97_001583, B9J08_004889, B9J08_002179, B9J08_004913, CJI97_001724, B9J08_000258, B9J08_002437, CJI97_002023,
CJI97_003955, B9J08_004725, CJI97_000103, CJI97_002569, CJI97_002625, CJI97_004563, B9J08_005208, B9J08_001905, B9J08_002243, CJI97_005028, CJI97_003024, B9J08_003663, B9J08_002901, CJI97_000405, CJI97_002871, B9J08_003666, B9J08_004344, CJI97_001076, B9J08_002835, B9J08_000928, B9J08_005467, B9J08_004549, PMR1, CJI97_000616, CJI97_003820,
CJI97_003672, CJI97_001794, CJI97_001320, B9J08_004728, FCY2, B9J08_002250, CJI97_005114, CJI97_002493, B9J08_003883, B9J08_002388, B9J08_003134, B9J08_000073, B9J08_004766, CJI97_005587, B9J08_003692, B9J08_003830, B9J08_005441, B9J08_000018, B9J08_001528, B9J08_005375, CDR2, CJI97_004871, CJI97_004525, B9J08_005124, B9J08_002202,
B9J08_002232, B9J08_000002, B9J08_001286, B9J08_000969, B9J08_000239, B9J08_002639, B9J08_002273, B9J08_005175, CJI97_003337, B9J08_004692, CJI97_002957, CJI97_004204, B9J08_000471, CJI97_002642, B9J08_000625, CJI97_004181, B9J08_003886, CJI97_004221, B9J08_003808, B9J08_001586, CJI97_002908, CJI97_001613, GNP2, CJI97_001429, B9J08_003336,
CJI97_001040, CJI97_003732, CJI97_003303, CJI97_002980, CJI97_001378, B9J08_001856, B9J08_004090, CJI97_003591, B9J08_000436, B9J08_003323, B9J08_000261, B9J08_004925, CJI97_004327, B9J08_001774, B9J08_000681, CJI97_003832, CJI97_005249, CJI97_002719, B9J08_000532, B9J08_002101, B9J08_003746, B9J08_002950, B9J08_004960, CJI97_002299, CJI97_001979,
B9J08_000962, CJI97_003164, B9J08_002480, B9J08_000937, CJI97_003319, B9J08_000582, CJI97_002134, CJI97_000449, CJI97_004252, CJI97_004574, CJI97_002279, B9J08_005205, CJI97_001785, B9J08_001394, CJI97_004726, CJI97_001444, CJI97_001077, B9J08_000175, B9J08_003040, CJI97_002712, CJI97_001035, B9J08_000677, B9J08_000134, CJI97_001504, B9J08_003391,
CJI97_000010, CJI97_002169, CJI97_005208, B9J08_002646, CJI97_001518, B9J08_001759, B9J08_001307, B9J08_005320, CJI97_001779, B9J08_004452, B9J08_004188, B9J08_003765, CJI97_002796, B9J08_003392, CJI97_005702, B9J08_004944, CJI97_000682, CJI97_003564, CJI97_003399, B9J08_002630, CJI97_001994, CJI97_005618, CJI97_004274, B9J08_002491, B9J08_004221,
CJI97_005108, B9J08_001567, CJI97_002524, B9J08_002069, B9J08_002194, CJI97_002566, B9J08_003473, B9J08_003518, CJI97_001242, B9J08_000987, B9J08_001183, B9J08_000657, B9J08_003091, CJI97_005497, B9J08_001581, CJI97_000678, B9J08_005165, B9J08_002817, CJI97_005189, CJI97_002028, CJI97_005513, B9J08_003202, B9J08_004589, B9J08_001832, B9J08_005025,
CJI97_002661, CJI97_003505, B9J08_002452, SNQ2, B9J08_003049, B9J08_002173, CJI97_001802, B9J08_000485, CJI97_005379, B9J08_005512, B9J08_002462, B9J08_000048, B9J08_000449, B9J08_000932, CJI97_004011, B9J08_003017, B9J08_004429, B9J08_002346, CJI97_001390, B9J08_004122, CJI97_001037, CJI97_004899, CJI97_001001, CJI97_000950, B9J08_000072,
B9J08_002227, B9J08_002080, B9J08_004573, CJI97_005478, B9J08_001323, CJI97_002886, B9J08_002259, CJI97_005607, B9J08_004239, B9J08_002261, B9J08_004494, B9J08_002325, CJI97_002024, CJI97_003961, CJI97_000593, B9J08_003734, B9J08_001997, CJI97_003416, B9J08_003758, B9J08_002251, B9J08_001162, CJI97_002188, CJI97_001139, B9J08_001907, CJI97_005594,
B9J08_000262, CJI97_001595, CJI97_003036, CJI97_001780, B9J08_003459, CJI97_004572, CJI97_001630, STE6, B9J08_001973, B9J08_005430, CJI97_005458, CJI97_002144, B9J08_002759, B9J08_003832, CJI97_003742, CJI97_005259, CJI97_002258, B9J08_001216, B9J08_002411, CJI97_002799, CJI97_002692, CJI97_003790, CJI97_003749, B9J08_004461, B9J08_002951,
B9J08_002886, B9J08_002280, B9J08_000016, B9J08_001775, B9J08_002300, B9J08_002485, CJI97_003903, B9J08_001804, B9J08_004403, CJI97_002000, CJI97_004939, CJI97_003943, B9J08_002249, B9J08_001724, CJI97_004387, B9J08_004259, B9J08_000503, B9J08_000172, CJI97_002385, CJI97_005373, B9J08_002074, CJI97_003073, CJI97_002844, B9J08_004028, B9J08_004324,
B9J08_004264, B9J08_001952, CJI97_001021, B9J08_004399, B9J08_004513, CJI97_001014, B9J08_000405, CJI97_005706, B9J08_002906, B9J08_005554, CJI97_002891, B9J08_001015, B9J08_000995, B9J08_004436, B9J08_004880

Further genes annotated to more specific terms (215):
ACT1, B9J08_000056, B9J08_000071, B9J08_000132, B9J08_000170, B9J08_000206, B9J08_000222, B9J08_000235, B9J08_000269, B9J08_000272, B9J08_000310, B9J08_000328, B9J08_000417, B9J08_000444, B9J08_000473, B9J08_000474, B9J08_000517, B9J08_000518, B9J08_000519, B9J08_000529, B9J08_000536, B9J08_000567, B9J08_000614, B9J08_000749, B9J08_000778,
B9J08_000867, B9J08_001005, B9J08_001041, B9J08_001082, B9J08_001138, B9J08_001150, B9J08_001177, B9J08_001240, B9J08_001264, B9J08_001351, B9J08_001360, B9J08_001365, B9J08_001411, B9J08_001429, B9J08_001446, B9J08_001563, B9J08_001579, B9J08_001608, B9J08_001612, B9J08_001677, B9J08_001701, B9J08_001776, B9J08_001784, B9J08_001800, B9J08_001835,
B9J08_001893, B9J08_001902, B9J08_001916, B9J08_001924, B9J08_002047, B9J08_002097, B9J08_002137, B9J08_002147, B9J08_002191, B9J08_002206, B9J08_002223, B9J08_002371, B9J08_002380, B9J08_002386, B9J08_002464, B9J08_002559, B9J08_002643, B9J08_002699, B9J08_002738, B9J08_002755, B9J08_002765, B9J08_002819, B9J08_002838, B9J08_002865, B9J08_002974,
B9J08_003002, B9J08_003005, B9J08_003069, B9J08_003138, B9J08_003146, B9J08_003147, B9J08_003246, B9J08_003344, B9J08_003347, B9J08_003355, B9J08_003471, B9J08_003502, B9J08_003515, B9J08_003537, B9J08_003720, B9J08_003885, B9J08_004066, B9J08_004196, B9J08_004240, B9J08_004274, B9J08_004349, B9J08_004448, B9J08_004489, B9J08_004519, B9J08_004587,
B9J08_004611, B9J08_004646, B9J08_004687, B9J08_004691, B9J08_004731, B9J08_004827, B9J08_004912, B9J08_004926, B9J08_004927, B9J08_004933, B9J08_004948, B9J08_004989, B9J08_005009, B9J08_005030, B9J08_005049, B9J08_005095, B9J08_005148, B9J08_005204, B9J08_005213, B9J08_005221, B9J08_005244, B9J08_005282, B9J08_005285, B9J08_005295, B9J08_005331,
B9J08_005351, B9J08_005400, B9J08_005509, CJI97_000027, CJI97_000059, CJI97_000111, CJI97_000145, CJI97_000209, CJI97_000434, CJI97_000520, CJI97_000538, CJI97_000618, CJI97_000885, CJI97_000894, CJI97_000918, CJI97_000976, CJI97_001025, CJI97_001057, CJI97_001158, CJI97_001193, CJI97_001207, CJI97_001239, CJI97_001244, CJI97_001342, CJI97_001419,
CJI97_001428, CJI97_001456, CJI97_001576, CJI97_001591, CJI97_001657, CJI97_001916, CJI97_001925, CJI97_001931, CJI97_002046, CJI97_002093, CJI97_002112, CJI97_002288, CJI97_002339, CJI97_002363, CJI97_002367, CJI97_002374, CJI97_002445, CJI97_002454, CJI97_002496, CJI97_002554, CJI97_002563, CJI97_002585, CJI97_002633, CJI97_002660, CJI97_002751,
CJI97_003141, CJI97_003219, CJI97_003328, CJI97_003382, CJI97_003519, CJI97_003582, CJI97_003596, CJI97_003743, CJI97_003978, CJI97_004139, CJI97_004207, CJI97_004260, CJI97_004336, CJI97_004340, CJI97_004357, CJI97_004410, CJI97_004412, CJI97_004474, CJI97_004717, CJI97_004720, CJI97_004765, CJI97_004848, CJI97_004898, CJI97_004963, CJI97_005010,
CJI97_005011, CJI97_005017, CJI97_005133, CJI97_005222, CJI97_005301, CJI97_005303, CJI97_005326, CJI97_005366, CJI97_005369, CJI97_005388, CJI97_005591, FKS1, GPA2, HMG1, PGA4
